maintenance of cell polarity (GO:0030011)
Homo sapiens, miEAA, GO Annotations indirect mature

microRNAs (203):
hsa-miR-5787, hsa-miR-5001-5p, hsa-miR-425-5p, hsa-miR-27a-3p, hsa-miR-29a-3p, hsa-miR-7974, hsa-miR-548g-5p, hsa-miR-513c-3p, hsa-miR-2116-5p, hsa-miR-130b-3p, hsa-miR-224-5p, hsa-miR-4271, hsa-miR-3666, hsa-miR-346, hsa-miR-106b-5p, hsa-miR-6819-3p, hsa-miR-6787-3p, hsa-miR-383-3p, hsa-miR-877-3p, hsa-miR-4445-5p, hsa-miR-8063, hsa-miR-32-5p, hsa-miR-4643, hsa-miR-3606-3p, hsa-miR-612,
hsa-miR-616-5p, hsa-miR-6882-3p, hsa-miR-504-5p, hsa-miR-6875-3p, hsa-miR-4662a-5p, hsa-miR-1910-5p, hsa-miR-7845-5p, hsa-miR-203b-5p, hsa-miR-185-3p, hsa-miR-215-5p, hsa-miR-4265, hsa-miR-122-5p, hsa-miR-6893-5p, hsa-miR-6808-5p, hsa-miR-5692b, hsa-miR-3119, hsa-miR-8485, hsa-miR-3190-3p, hsa-miR-192-5p, hsa-miR-513a-3p, hsa-miR-92a-3p, hsa-miR-409-3p, hsa-miR-6780b-5p, hsa-miR-320a-3p, hsa-miR-4306,
hsa-miR-4747-5p, hsa-miR-519a-3p, hsa-miR-6779-3p, hsa-miR-615-3p, hsa-miR-4296, hsa-miR-6085, hsa-miR-19a-3p, hsa-miR-4644, hsa-miR-3613-3p, hsa-miR-1277-5p, hsa-miR-98-3p, hsa-miR-9-5p, hsa-miR-548c-3p, hsa-miR-129-1-3p, hsa-miR-377-3p, hsa-miR-605-3p, hsa-miR-8064, hsa-miR-140-3p, hsa-miR-7114-5p, hsa-let-7f-2-3p, hsa-miR-183-5p, hsa-miR-485-3p, hsa-miR-26b-5p, hsa-miR-942-5p, hsa-miR-4498,
hsa-miR-545-3p, hsa-miR-29a-5p, hsa-miR-4322, hsa-miR-331-3p, hsa-miR-335-5p, hsa-miR-484, hsa-miR-15a-5p, hsa-miR-548f-5p, hsa-miR-4690-3p, hsa-miR-553, hsa-miR-4460, hsa-miR-644a, hsa-miR-3130-3p, hsa-let-7f-1-3p, hsa-miR-19b-3p, hsa-miR-8089, hsa-miR-6867-5p, hsa-miR-5683, hsa-miR-432-5p, hsa-miR-4722-5p, hsa-miR-4492, hsa-miR-4295, hsa-miR-4433b-3p, hsa-miR-374a-5p, hsa-miR-5047,
hsa-miR-548p, hsa-miR-26a-1-3p, hsa-miR-6783-5p, hsa-miR-92b-3p, hsa-miR-6813-5p, hsa-miR-182-5p, hsa-miR-3065-3p, hsa-miR-6804-3p, hsa-miR-5011-5p, hsa-miR-7156-3p, hsa-miR-5196-5p, hsa-miR-548x-5p, hsa-miR-6893-3p, hsa-miR-1185-2-3p, hsa-miR-762, hsa-miR-127-5p, hsa-miR-20a-5p, hsa-miR-410-3p, hsa-miR-96-5p, hsa-miR-203a-3p, hsa-miR-4789-5p, hsa-miR-4725-3p, hsa-miR-1185-1-3p, hsa-miR-195-5p, hsa-miR-218-5p,
hsa-miR-563, hsa-miR-190a-3p, hsa-miR-4465, hsa-miR-199a-5p, hsa-miR-370-3p, hsa-miR-4768-3p, hsa-miR-380-5p, hsa-miR-5189-5p, hsa-miR-574-5p, hsa-miR-6732-5p, hsa-miR-6798-5p, hsa-miR-3692-3p, hsa-miR-4668-5p, hsa-miR-22-5p, hsa-miR-301b-3p, hsa-miR-548aw, hsa-miR-3187-5p, hsa-miR-369-3p, hsa-miR-3202, hsa-miR-744-5p, hsa-miR-6884-5p, hsa-miR-3911, hsa-miR-1246, hsa-miR-374b-5p, hsa-miR-6768-3p,
hsa-let-7b-3p, hsa-miR-4533, hsa-miR-6839-5p, hsa-let-7a-3p, hsa-miR-3943, hsa-miR-147a, hsa-miR-6833-5p, hsa-miR-539-3p, hsa-miR-1287-3p, hsa-miR-107, hsa-miR-6860, hsa-miR-4505, hsa-miR-500a-3p, hsa-miR-548aj-5p, hsa-miR-130a-3p, hsa-miR-6083, hsa-miR-519c-3p, hsa-miR-501-5p, hsa-miR-5697, hsa-miR-29b-3p, hsa-miR-15b-5p, hsa-miR-5692c, hsa-miR-99b-3p, hsa-miR-6877-3p, hsa-miR-485-5p,
hsa-miR-4273, hsa-miR-140-5p, hsa-miR-26a-5p, hsa-miR-3714, hsa-miR-185-5p, hsa-miR-1297, hsa-miR-7156-5p, hsa-miR-769-5p, hsa-miR-301a-3p, hsa-miR-103a-3p, hsa-miR-1468-3p, hsa-miR-377-5p, hsa-miR-1301-3p, hsa-miR-6718-5p, hsa-miR-378j, hsa-miR-4308, hsa-miR-940, hsa-miR-155-5p, hsa-miR-454-3p, hsa-miR-16-5p, hsa-miR-33a-3p, hsa-miR-6739-3p, hsa-miR-409-5p, hsa-miR-4677-5p, hsa-miR-519b-3p,
hsa-miR-136-5p, hsa-miR-1285-3p, hsa-miR-5685
